Transcription factor: FOXD3 (forkhead box D3)
Species: Homo sapiens
Database: ChEA3 tissue library, endocrine glands
Content: genes co-expressed with the factor in samples of this tissue

Co-expressed genes (300):
RP11-417N10.3, NHLH1, SLC23A1, SLC25A44, AP5Z1, MARK2P6, RP11-456P18.2, LINC00266-2P, NCAN, IQCJ, MRPS31P2, POU4F3, WASHC2C, GRM2, REC114, RP11-365D23.2, SNX8, SACK1G, ATP6V1C1, RPL12P24, TAS2R5, OGFOD1P1, UAP1L1, TNFRSF10D, APOBEC4,
ST13P21, LATS2, RP11-430G17.1, POU1F1, TSC1, WASHC2A, DLX2, TRHR, TMEM95, NPIPB9, OR2L2, RP11-18B3.3, NUTM2E, RP1-102G20.2, FREY1, MAP3K19, ATF4, SIGLEC18P, SPATA25, AP001331.1, MTCO1P4, CICP16, LRRC37B, SLC12A6, KISS1,
CHM, RP11-9E13.4, LHX4, ZFYVE26, GHC-602D8.2, RP11-1281K21.1, CHRM1, MICU1, AC006355.3, ATP6V0D1, DCDC2C, RP11-1006G14.5, MTND1P5, WASHC5, AFF4, TEX13D, RP1-232L22__A.1, OR2L13, RP4-764D2.1, WDR26, UBR5, SAP18P3, GPR79P, NPM1P26, TCF24,
CLDN19, GALR2, KLRC3, PPP1R2P6, FOXD4L6, OVGP1, FAM53C, HSPE1P22, GS1-304P7.2, RP11-727F15.14, KRT18P4, RBM19, KRT8P29, RP11-361M10.3, CLK3P2, ZNF207, TPTE2, AP000350.6, TINCR, ATG14, CALHM4, CTSA, MRPS15P1, LZTFL1, PRDX3P3,
RP11-3K24.1, ZBTB40, RP11-358N4.3, RP11-506H20.2, POU5F1P4, IMMP1LP3, AC079112.1, GLP2R, MXD1, LGALS8, CREBRF, FUT5, AC004945.1, DVL2, CREB5, CCDC17, TEX10, PABPN1L, KIDINS220, UNC93A, PPRC1, GLMP, TRIM49D1, TNKS2, RB1CC1,
OR5AU1, C16orf90, SMARCE1P3, TFAP2E, HNRNPC, HTR5BP, PDC, VN1R11P, RP11-83A24.1, SLC10A5P1, GTF2H1, MCOLN1, RAB5CP2, RNF185, OSTM1, SLFN12, ADNP2, AK4P2, EPHA6, RP3-391O22.3, SPNS1, TMEM74, UBR4, NPTN, CD300LB,
GPR61, C8orf88, TAF2, ADAM11, GOLT1A, PGAM1P3, GET4, VPS41, CHRM4, FBXO28, RP11-45M22.4, ALOXE3, ZNF79, MARK2P17, LY96, PEA15, SNAPC1, RP11-392O18.2, RP11-779O18.2, NUDT17, LINGO3, CEP162, GBA1, RP6-99M1.1, POU2F1,
RP11-723O4.3, CTB-60B18.10, TEAD1, SBNO1, OR7E100P, KYAT1, GPR152, MEP1B, THOC6, CTD-2396E7.7, XRN1, NDUFAF4P4, LAMP1, TMPRSS9, NPB, LBX2, MARK3P3, RP1-186E20.1, FNDC7, RC3H2, DIP2B, RP11-14I17.1, CBARP, ASH1L, CNTF,
ATP6V1H, TRPM7, RLF, TET3, FLCN, RP1-102G20.4, BTBD18, OR10V2P, SLC7A5P1, HRH1, PAQR6, SEC31B, UVRAG, RP11-46A10.8, OTP, AMDHD2, RP5-1065J22.4, ISX, REXO1L8P, PSMA2P1, CCDC169-SOHLH2, ASS1P12, KDM5C, RP11-737O24.3, MTCO2P4,
LRRC37A15P, ATP6V0E1, GARIN5B, CD160, SAMD8, TRIM60P19, REXO1L11P, RP11-184C23.4, CIAO2AP2, CTNS, DNM1P51, PLD6, SLC9A3P1, TAF5, KHDC4, PUM1, CGB7, AKAP17BP, DIAPH3, TRIM64EP, DPPA2P2, ZNF322P1, MGAT4D, SLC25A6P5, C3P1,
RP11-382M14.1, PPP1R15A, CCDC83, HELZ, REXO1L4P, UBN1, AMH, RP11-681L4.2, GOLGA6D, SLC35G6, MAP1LC3B, HM190170.1, RP1-138B7.4, CLCA3P, SRP72P2, HEXB, BICD1P1, WDR49, PRPS1P2, IMPDH1P6, RPL31P52, RP11-640N20.6, RP11-315D16.2, RNF114, GUCY2GP,
CTB-179I1.1, CLIC4P2, NEU1, PIGCP1, UBXN7, GLA, SSX7, SENP3, CTD-2623N2.3, CYCSP55, SNX16, PSMD1, ELK1, SNAI1, PPT1, NTF6A, TAS2R9, TMEM192, RP5-1059H15.1, CLEC4A, AC007919.18, RP11-397P13.6, SPMAP1, DUX4L34, CLN3
